pyridoxine deficiency anemia
Danio rerio, Alliance of Genome Resources disease annotations

A nutritional deficiency disease that is characterized by normocytic anemia associated with deficiency of pyridoxine (vitamin B6), and has material basis in decreased intake, malabsorption, increased clearance or breakdown, and certain medications (eg isoniazid).

Identifier: DOID:8455
Synonyms: pyridoxine deficiency; vitamin B6 deficiencies; vitamin B6 deficiency; vitamin B6 deficiency syndrome
Parent terms: is a anemia; is a Vitamin B Deficiency
Evidence codes: IEA electronic annotation

Associated genes (1):
- ahcy (adenosylhomocysteinase): implicated via orthology, IEA based on Ahcy (Rno)
